# Molybdenum iModulon

Organism: Escherichia coli K-12 MG1655
Source: iModulonDB, dataset precise1k
Method: independent component analysis of an RNA expression compendium
Expression variance explained: 0.08%

Member genes:
- modA (b0763): molybdate ABC transporter periplasmic binding protein [Inorganic ion transport and metabolism]
- modB (b0764): molybdate ABC transporter membrane subunit [Inorganic ion transport and metabolism]
- modC (b0765): molybdate ABC transporter ATP binding subunit [Inorganic ion transport and metabolism]
- yghW (b2998): DUF2623 domain-containing protein YghW [Function unknown]
- uhpT (b3666): hexose-6-phosphate:phosphate antiporter [Inorganic ion transport and metabolism]

Regulator: Crp and FliA and ModE
Function: Molybdenum transport and molybdoenzyme synthesis
Category: Uncharacterized
Overlap with the known regulon: precision 60%, recall 100%
